Disease: Erythema Infectiosum
Species: Homo sapiens
Database: DisGeNET, all sources
UMLS: C0085273
Class: Disease or Syndrome

Score below 0.1, mostly text-mined (14):
ACTN4 CD40 CD40LG CDKN2B HLA-A IL6 PTPN11 STAT5A APOL1 IVNS1ABP HUNK RBM38 EVA1C WG
